Organism: Homo sapiens
Source: miEAA, GO Annotations indirect mature

microRNAs (586):
hsa-let-7a-5p, hsa-let-7b-5p, hsa-let-7c-5p, hsa-let-7d-5p, hsa-let-7e-5p, hsa-let-7f-5p, hsa-let-7g-5p, hsa-let-7i-5p, hsa-miR-1-3p, hsa-miR-101-3p, hsa-miR-105-5p, hsa-miR-10b-5p, hsa-miR-1182, hsa-miR-1183, hsa-miR-1184, hsa-miR-1200, hsa-miR-1204, hsa-miR-1207-5p, hsa-miR-1208, hsa-miR-122-5p, hsa-miR-1227-5p, hsa-miR-1228-3p, hsa-miR-122b-3p, hsa-miR-1231, hsa-miR-1233-5p,
hsa-miR-124-3p, hsa-miR-1247-3p, hsa-miR-1252-3p, hsa-miR-1255a, hsa-miR-1255b-2-3p, hsa-miR-1255b-5p, hsa-miR-125a-3p, hsa-miR-125a-5p, hsa-miR-125b-5p, hsa-miR-1263, hsa-miR-1265, hsa-miR-1266-3p, hsa-miR-1270, hsa-miR-1273h-5p, hsa-miR-128-1-5p, hsa-miR-128-2-5p, hsa-miR-128-3p, hsa-miR-1285-3p, hsa-miR-129-5p, hsa-miR-1292-5p, hsa-miR-1295b-3p, hsa-miR-1297, hsa-miR-1302, hsa-miR-1304-3p, hsa-miR-130a-3p,
hsa-miR-130b-3p, hsa-miR-132-5p, hsa-miR-1321, hsa-miR-133a-5p, hsa-miR-133b, hsa-miR-1343-3p, hsa-miR-1343-5p, hsa-miR-137-3p, hsa-miR-138-1-3p, hsa-miR-138-5p, hsa-miR-139-3p, hsa-miR-139-5p, hsa-miR-140-5p, hsa-miR-141-3p, hsa-miR-145-5p, hsa-miR-146a-5p, hsa-miR-146b-5p, hsa-miR-1470, hsa-miR-148a-3p, hsa-miR-148a-5p, hsa-miR-148b-3p, hsa-miR-148b-5p, hsa-miR-149-3p, hsa-miR-149-5p, hsa-miR-150-5p,
hsa-miR-152-3p, hsa-miR-152-5p, hsa-miR-1537-5p, hsa-miR-155-5p, hsa-miR-1587, hsa-miR-16-5p, hsa-miR-17-3p, hsa-miR-17-5p, hsa-miR-181a-2-3p, hsa-miR-181a-5p, hsa-miR-181b-2-3p, hsa-miR-181b-3p, hsa-miR-1827, hsa-miR-183-3p, hsa-miR-185-3p, hsa-miR-185-5p, hsa-miR-186-5p, hsa-miR-187-3p, hsa-miR-187-5p, hsa-miR-18a-3p, hsa-miR-1908-5p, hsa-miR-1910-3p, hsa-miR-1914-3p, hsa-miR-192-5p, hsa-miR-194-3p,
hsa-miR-194-5p, hsa-miR-196a-5p, hsa-miR-197-3p, hsa-miR-197-5p, hsa-miR-1976, hsa-miR-198, hsa-miR-199a-5p, hsa-miR-199b-5p, hsa-miR-19a-3p, hsa-miR-200a-3p, hsa-miR-200b-3p, hsa-miR-200b-5p, hsa-miR-200c-3p, hsa-miR-200c-5p, hsa-miR-202-3p, hsa-miR-203a-3p, hsa-miR-203a-5p, hsa-miR-203b-3p, hsa-miR-204-3p, hsa-miR-2054, hsa-miR-206, hsa-miR-208a-5p, hsa-miR-208b-5p, hsa-miR-21-3p, hsa-miR-212-3p,
hsa-miR-215-5p, hsa-miR-216a-3p, hsa-miR-218-5p, hsa-miR-219a-1-3p, hsa-miR-219b-3p, hsa-miR-221-3p, hsa-miR-221-5p, hsa-miR-223-3p, hsa-miR-2278, hsa-miR-2392, hsa-miR-24-3p, hsa-miR-2467-3p, hsa-miR-26a-5p, hsa-miR-26b-5p, hsa-miR-27a-3p, hsa-miR-27b-3p, hsa-miR-27b-5p, hsa-miR-28-5p, hsa-miR-2861, hsa-miR-296-5p, hsa-miR-29a-3p, hsa-miR-29b-2-5p, hsa-miR-29b-3p, hsa-miR-301a-3p, hsa-miR-301b-3p,
hsa-miR-302f, hsa-miR-3074-5p, hsa-miR-30a-5p, hsa-miR-30b-3p, hsa-miR-31-3p, hsa-miR-31-5p, hsa-miR-3116, hsa-miR-3123, hsa-miR-3130-3p, hsa-miR-3132, hsa-miR-3135a, hsa-miR-3136-3p, hsa-miR-3139, hsa-miR-3143, hsa-miR-3144-5p, hsa-miR-3148, hsa-miR-3150a-3p, hsa-miR-3159, hsa-miR-3165, hsa-miR-3173-3p, hsa-miR-3175, hsa-miR-3183, hsa-miR-3184-3p, hsa-miR-3184-5p, hsa-miR-3187-3p,
hsa-miR-3187-5p, hsa-miR-3191-3p, hsa-miR-3192-5p, hsa-miR-3202, hsa-miR-320a-3p, hsa-miR-320c, hsa-miR-329-3p, hsa-miR-331-5p, hsa-miR-335-3p, hsa-miR-335-5p, hsa-miR-338-3p, hsa-miR-338-5p, hsa-miR-340-5p, hsa-miR-342-3p, hsa-miR-34a-5p, hsa-miR-3612, hsa-miR-3613-3p, hsa-miR-362-3p, hsa-miR-3620-3p, hsa-miR-3620-5p, hsa-miR-3621, hsa-miR-3622b-5p, hsa-miR-3646, hsa-miR-3658, hsa-miR-3664-3p,
hsa-miR-3666, hsa-miR-367-5p, hsa-miR-3672, hsa-miR-3678-3p, hsa-miR-3681-3p, hsa-miR-3689a-3p, hsa-miR-3689a-5p, hsa-miR-3689b-3p, hsa-miR-3689b-5p, hsa-miR-3689c, hsa-miR-3689d, hsa-miR-3689e, hsa-miR-3689f, hsa-miR-3691-3p, hsa-miR-3691-5p, hsa-miR-370-3p, hsa-miR-373-3p, hsa-miR-374a-5p, hsa-miR-374b-5p, hsa-miR-375-3p, hsa-miR-376a-5p, hsa-miR-376b-5p, hsa-miR-376c-5p, hsa-miR-377-5p, hsa-miR-378g,
hsa-miR-3911, hsa-miR-3913-3p, hsa-miR-3915, hsa-miR-3918, hsa-miR-3927-3p, hsa-miR-3928-3p, hsa-miR-3929, hsa-miR-3934-5p, hsa-miR-3936, hsa-miR-3940-5p, hsa-miR-3941, hsa-miR-3976, hsa-miR-3978, hsa-miR-410-5p, hsa-miR-412-3p, hsa-miR-422a, hsa-miR-423-5p, hsa-miR-4251, hsa-miR-4252, hsa-miR-4257, hsa-miR-4258, hsa-miR-4270, hsa-miR-4271, hsa-miR-4276, hsa-miR-4279,
hsa-miR-4295, hsa-miR-4298, hsa-miR-4300, hsa-miR-4302, hsa-miR-4306, hsa-miR-4307, hsa-miR-4313, hsa-miR-4314, hsa-miR-4319, hsa-miR-4324, hsa-miR-4329, hsa-miR-4418, hsa-miR-4420, hsa-miR-4428, hsa-miR-4431, hsa-miR-4433a-3p, hsa-miR-4438, hsa-miR-4441, hsa-miR-4443, hsa-miR-4446-3p, hsa-miR-4451, hsa-miR-4452, hsa-miR-4456, hsa-miR-4458, hsa-miR-4463,
hsa-miR-4464, hsa-miR-4465, hsa-miR-4469, hsa-miR-4471, hsa-miR-4478, hsa-miR-4484, hsa-miR-4486, hsa-miR-4492, hsa-miR-4494, hsa-miR-4498, hsa-miR-4500, hsa-miR-4507, hsa-miR-4508, hsa-miR-450a-5p, hsa-miR-4511, hsa-miR-4517, hsa-miR-4519, hsa-miR-452-3p, hsa-miR-4520-2-3p, hsa-miR-4520-3p, hsa-miR-4524a-3p, hsa-miR-4524b-3p, hsa-miR-4529-3p, hsa-miR-4529-5p, hsa-miR-4533,
hsa-miR-4534, hsa-miR-4537, hsa-miR-454-3p, hsa-miR-455-3p, hsa-miR-4632-3p, hsa-miR-4635, hsa-miR-4636, hsa-miR-4640-5p, hsa-miR-4644, hsa-miR-4646-5p, hsa-miR-4649-3p, hsa-miR-4650-3p, hsa-miR-4652-3p, hsa-miR-4652-5p, hsa-miR-4653-3p, hsa-miR-4656, hsa-miR-4667-3p, hsa-miR-4668-3p, hsa-miR-4675, hsa-miR-4676-5p, hsa-miR-4677-3p, hsa-miR-4679, hsa-miR-4683, hsa-miR-4686, hsa-miR-4687-3p,
hsa-miR-4693-5p, hsa-miR-4695-5p, hsa-miR-4701-5p, hsa-miR-4706, hsa-miR-4707-3p, hsa-miR-4707-5p, hsa-miR-4710, hsa-miR-4716-3p, hsa-miR-4718, hsa-miR-4720-5p, hsa-miR-4721, hsa-miR-4722-3p, hsa-miR-4722-5p, hsa-miR-4723-3p, hsa-miR-4723-5p, hsa-miR-4725-3p, hsa-miR-4725-5p, hsa-miR-4726-5p, hsa-miR-4728-5p, hsa-miR-4734, hsa-miR-4736, hsa-miR-4739, hsa-miR-4740-3p, hsa-miR-4741, hsa-miR-4742-3p,
hsa-miR-4743-3p, hsa-miR-4749-5p, hsa-miR-4752, hsa-miR-4753-5p, hsa-miR-4756-5p, hsa-miR-4760-5p, hsa-miR-4763-3p, hsa-miR-4768-3p, hsa-miR-4771, hsa-miR-4779, hsa-miR-4781-5p, hsa-miR-4795-5p, hsa-miR-4796-3p, hsa-miR-4798-3p, hsa-miR-4799-3p, hsa-miR-4802-5p, hsa-miR-483-3p, hsa-miR-483-5p, hsa-miR-484, hsa-miR-485-5p, hsa-miR-487a-5p, hsa-miR-487b-5p, hsa-miR-490-3p, hsa-miR-490-5p, hsa-miR-491-5p,
hsa-miR-495-3p, hsa-miR-498-5p, hsa-miR-4999-5p, hsa-miR-499a-3p, hsa-miR-499b-3p, hsa-miR-5001-5p, hsa-miR-5007-5p, hsa-miR-5008-5p, hsa-miR-5009-3p, hsa-miR-500a-5p, hsa-miR-501-5p, hsa-miR-504-3p, hsa-miR-504-5p, hsa-miR-509-3-5p, hsa-miR-509-5p, hsa-miR-510-5p, hsa-miR-511-3p, hsa-miR-511-5p, hsa-miR-512-5p, hsa-miR-513a-5p, hsa-miR-515-3p, hsa-miR-516b-5p, hsa-miR-5189-5p, hsa-miR-5194, hsa-miR-541-3p,
hsa-miR-543, hsa-miR-544b, hsa-miR-548ac, hsa-miR-548an, hsa-miR-548b-3p, hsa-miR-548bb-3p, hsa-miR-548d-3p, hsa-miR-548e-5p, hsa-miR-548h-3p, hsa-miR-548z, hsa-miR-551a, hsa-miR-552-3p, hsa-miR-5579-5p, hsa-miR-5583-3p, hsa-miR-5588-5p, hsa-miR-5591-5p, hsa-miR-5689, hsa-miR-5690, hsa-miR-5693, hsa-miR-5697, hsa-miR-5698, hsa-miR-5699-5p, hsa-miR-570-3p, hsa-miR-5700, hsa-miR-5707,
hsa-miR-575, hsa-miR-577, hsa-miR-583, hsa-miR-586, hsa-miR-588, hsa-miR-589-5p, hsa-miR-592, hsa-miR-595, hsa-miR-597-5p, hsa-miR-603, hsa-miR-605-5p, hsa-miR-607, hsa-miR-6077, hsa-miR-6086, hsa-miR-6090, hsa-miR-612, hsa-miR-6133, hsa-miR-6134, hsa-miR-615-3p, hsa-miR-619-5p, hsa-miR-620, hsa-miR-627-3p, hsa-miR-6499-3p, hsa-miR-650, hsa-miR-6504-3p,
hsa-miR-6506-5p, hsa-miR-6508-3p, hsa-miR-6509-3p, hsa-miR-6509-5p, hsa-miR-6511a-5p, hsa-miR-6516-5p, hsa-miR-653-3p, hsa-miR-653-5p, hsa-miR-654-5p, hsa-miR-658, hsa-miR-660-3p, hsa-miR-663a, hsa-miR-665, hsa-miR-6721-5p, hsa-miR-6724-5p, hsa-miR-6726-5p, hsa-miR-6727-3p, hsa-miR-6732-3p, hsa-miR-6733-3p, hsa-miR-6734-5p, hsa-miR-6742-3p, hsa-miR-6744-5p, hsa-miR-6747-3p, hsa-miR-6750-3p, hsa-miR-6753-5p,
hsa-miR-6754-3p, hsa-miR-6754-5p, hsa-miR-6755-5p, hsa-miR-6759-3p, hsa-miR-6760-3p, hsa-miR-6762-5p, hsa-miR-6763-5p, hsa-miR-6767-3p, hsa-miR-6768-3p, hsa-miR-6768-5p, hsa-miR-6769a-5p, hsa-miR-6769b-3p, hsa-miR-6769b-5p, hsa-miR-6773-5p, hsa-miR-6774-3p, hsa-miR-6778-3p, hsa-miR-6778-5p, hsa-miR-6779-5p, hsa-miR-6780a-3p, hsa-miR-6780a-5p, hsa-miR-6780b-5p, hsa-miR-6781-5p, hsa-miR-6782-3p, hsa-miR-6783-3p, hsa-miR-6784-3p,
hsa-miR-6785-5p, hsa-miR-6787-5p, hsa-miR-6793-3p, hsa-miR-6793-5p, hsa-miR-6794-5p, hsa-miR-6799-5p, hsa-miR-6800-3p, hsa-miR-6802-5p, hsa-miR-6804-5p, hsa-miR-6808-5p, hsa-miR-6810-5p, hsa-miR-6815-5p, hsa-miR-6816-3p, hsa-miR-6825-5p, hsa-miR-6827-5p, hsa-miR-6829-5p, hsa-miR-6830-3p, hsa-miR-6831-5p, hsa-miR-6840-3p, hsa-miR-6845-5p, hsa-miR-6847-5p, hsa-miR-6851-5p, hsa-miR-6852-5p, hsa-miR-6858-3p, hsa-miR-6860,
hsa-miR-6862-3p, hsa-miR-6864-3p, hsa-miR-6865-3p, hsa-miR-6865-5p, hsa-miR-6869-5p, hsa-miR-6870-3p, hsa-miR-6870-5p, hsa-miR-6871-5p, hsa-miR-6874-3p, hsa-miR-6877-5p, hsa-miR-6881-3p, hsa-miR-6881-5p, hsa-miR-6883-5p, hsa-miR-6884-5p, hsa-miR-6885-3p, hsa-miR-6891-5p, hsa-miR-6893-3p, hsa-miR-6893-5p, hsa-miR-6895-5p, hsa-miR-708-5p, hsa-miR-7106-5p, hsa-miR-7110-3p, hsa-miR-7111-3p, hsa-miR-7111-5p, hsa-miR-7113-5p,
hsa-miR-7150, hsa-miR-7151-3p, hsa-miR-7152-5p, hsa-miR-7153-5p, hsa-miR-7155-3p, hsa-miR-7156-3p, hsa-miR-7158-3p, hsa-miR-7160-5p, hsa-miR-744-5p, hsa-miR-762, hsa-miR-764, hsa-miR-765, hsa-miR-767-5p, hsa-miR-7850-5p, hsa-miR-7853-5p, hsa-miR-7854-3p, hsa-miR-7975, hsa-miR-8056, hsa-miR-8059, hsa-miR-8061, hsa-miR-8073, hsa-miR-8082, hsa-miR-8485, hsa-miR-873-3p, hsa-miR-873-5p,
hsa-miR-877-3p, hsa-miR-9-5p, hsa-miR-920, hsa-miR-922, hsa-miR-92a-2-5p, hsa-miR-92a-3p, hsa-miR-92b-3p, hsa-miR-939-3p, hsa-miR-939-5p, hsa-miR-940, hsa-miR-98-5p

microRNA set: endothelial cell migration (GO:0043542)
